H1-3 (Homo sapiens): relations recorded in curated interaction databases

H1-3 interacts with AATF (BioGRID) [PMID 33961781]; AGPAT2 (IntAct/BioGRID) [PMID 26186194, 28514442]; AGR2 (BioGRID) [PMID 30575818]; AKAP17A (BioGRID) [PMID 33961781]; ARHGAP24 (BioGRID) [PMID 36168627]; ARNT (BioGRID) [PMID 27684187]; ASXL1 (BioGRID) [PMID 36180891]; ASXL2 (BioGRID) [PMID 36180891]; AURKA (BioGRID) [PMID 32989298]; BBS7 (IntAct/BioGRID) [PMID 28514442, 33961781]; BMI1 (IntAct) [PMID 34316702]; BMS1 (BioGRID) [PMID 33961781]; BOP1 (BioGRID) [PMID 33961781]; BRD3 (BioGRID) [PMID 30554943]; BRD4 (BioGRID) [PMID 31239290]; CAMK2A (IntAct/BioGRID) [PMID 31980649]; CCNB1IP1 (IntAct/BioGRID) [PMID 26186194, 28514442, 33961781]; CD81 (BioGRID) [PMID 23463506]; CDK1 (BioGRID) [PMID 21131960]; CDK2 (BioGRID) [PMID 18850315]; CDK4 (BioGRID) [PMID 18850315]; CDK7 (BioGRID) [PMID 36042349]; CDK9 (BioGRID) [PMID 26209609]; CENPQ (BioGRID) [PMID 33961781]; CHCHD1 (BioGRID) [PMID 32877691].
H1-3 interacts with CHERP (BioGRID) [PMID 33961781]; CHMP4B (BioGRID) [PMID 31586073]; CHMP4C (BioGRID) [PMID 31586073]; CIT (BioGRID) [PMID 31586073]; CRK (BioGRID) [PMID 26496610]; CSNK1A1 (BioGRID) [PMID 27684187]; CTBP1 (IntAct) [PMID 31041561]; CTCF (BioGRID) [PMID 33961781]; CTDSPL2 (BioGRID) [PMID 26674342]; CTSB (BioGRID) [PMID 26208400]; CUL3 (BioGRID) [PMID 35563538]; DCAF4L2 (BioGRID) [PMID 27158335]; DDRGK1 (BioGRID) [PMID 32807901]; DDX31 (BioGRID) [PMID 33961781]; DFFB (IntAct) [PMID 19882353]; DHX57 (BioGRID) [PMID 33961781]; DKC1 (BioGRID) [PMID 33961781]; DPF2 (BioGRID) [PMID 28533407]; ECT2 (BioGRID) [PMID 31586073]; EP300 (BioGRID) [PMID 11691934]; EPB41L5 (BioGRID) [PMID 33961781]; ESR2 (BioGRID) [PMID 29509190]; EWSR1 (BioGRID) [PMID 24999758]; EZH2 (BioGRID) [PMID 27634302]; FARS2 (BioGRID) [PMID 33961781].
H1-3 interacts with FBXO6 (BioGRID) [PMID 22268729]; FN1 (BioGRID) [PMID 19738201]; FRMD6 (BioGRID) [PMID 33961781]; FTSJ3 (BioGRID) [PMID 33961781]; GLE1 (BioGRID) [PMID 33961781]; GLYR1 (BioGRID) [PMID 33961781]; GNL2 (BioGRID) [PMID 24981860, 33961781]; GPC1 (BioGRID) [PMID 27576135]; GRB10 (IntAct/BioGRID) [PMID 31980649]; GRSF1 (BioGRID) [PMID 32877691]; GRWD1 (BioGRID) [PMID 29991511]; H1-1 (IntAct/BioGRID) [PMID 30021884]; H1-10 (BioGRID) [PMID 33961781]; H1-2 (IntAct/BioGRID) [PMID 30021884]; H1-4 (IntAct/BioGRID) [PMID 30021884]; H1-5 (IntAct/BioGRID) [PMID 30021884]; H1-6 (BioGRID) [PMID 33961781]; H2AB2 (BioGRID) [PMID 33961781]; H2AB3 (BioGRID) [PMID 33961781]; H2BC21 (BioGRID) [PMID 35271311]; H3-7 (BioGRID) [PMID 30021884]; H3C13 (IntAct) [PMID 30021884]; H3C14 (IntAct) [PMID 30021884]; H3C15 (IntAct) [PMID 30021884]; HDAC2 (BioGRID) [PMID 30737378].
H1-3 interacts with HDAC6 (BioGRID) [PMID 35676659]; HDGF (IntAct/BioGRID) [PMID 21907836]; HDHD2 (IntAct/BioGRID) [PMID 28514442]; HELLS (BioGRID) [PMID 33288900]; HEXIM1 (BioGRID) [PMID 29845934]; HMGA1 (IntAct/BioGRID) [PMID 30021884, 35271311]; HNRNPD (BioGRID) [PMID 26318153]; HOXB5 (IntAct/BioGRID) [PMID 26186194, 28514442, 33961781]; ICAM1 (BioGRID) [PMID 23463506]; IFI16 (BioGRID) [PMID 31665637]; IGSF8 (BioGRID) [PMID 23463506]; IKZF1 (BioGRID) [PMID 35583604]; IKZF3 (BioGRID) [PMID 35583604]; ILF3 (BioGRID) [PMID 33961781]; IRAK4 (BioGRID) [PMID 15927069]; ITGA4 (BioGRID) [PMID 22623428]; IVD (BioGRID) [PMID 33961781]; JMJD6 (IntAct/BioGRID) [PMID 24981860]; KAT6A (BioGRID) [PMID 36180891]; KIF14 (BioGRID) [PMID 31586073]; KIF20A (BioGRID) [PMID 31586073]; KNOP1 (BioGRID) [PMID 33961781]; KRI1 (BioGRID) [PMID 33961781]; KRR1 (BioGRID) [PMID 33961781]; LARP1B (BioGRID) [PMID 33961781].
H1-3 interacts with LARP7 (BioGRID) [PMID 29845934, 33961781]; LENEP (BioGRID) [PMID 33961781]; LIN28A (IntAct) [PMID 34816099]; LIN28B (BioGRID) [PMID 33961781]; LMNB1 (BioGRID) [PMID 35271311]; LRRK2 (IntAct/BioGRID) [PMID 31046837]; LUZP4 (BioGRID) [PMID 25662211]; LYAR (IntAct) [PMID 17353931]; MAGEB4 (BioGRID) [PMID 33961781]; MAN2C1 (BioGRID) [PMID 33961781]; MAPK1 (IntAct/BioGRID) [PMID 31980649]; MAPT (IntAct) [PMID 26269332]; MCM5 (BioGRID) [PMID 25963833]; MEPCE (BioGRID) [PMID 29845934]; METTL17 (BioGRID) [PMID 32877691]; MOK (IntAct/BioGRID) [PMID 26186194, 28514442, 33961781]; MRPS10 (BioGRID) [PMID 24981860]; MRPS26 (BioGRID) [PMID 32877691]; MYO1B (BioGRID) [PMID 33961781]; MYO1E (BioGRID) [PMID 35271311]; NCBP2 (IntAct) [PMID 32960270]; NCK1 (BioGRID) [PMID 35271311]; NCL (BioGRID) [PMID 33961781]; NCOR1 (BioGRID) [PMID 35831314]; NCOR2 (BioGRID) [PMID 35831314].
H1-3 interacts with NECAP1 (BioGRID) [PMID 35271311]; NGDN (BioGRID) [PMID 33961781]; NMNAT1 (BioGRID) [PMID 33961781]; NMRAL1 (BioGRID) [PMID 31796584]; NOC3L (BioGRID) [PMID 33961781]; NOP10 (BioGRID) [PMID 33961781]; NOP16 (BioGRID) [PMID 33961781]; NOP53 (BioGRID) [PMID 33961781]; NOP56 (BioGRID) [PMID 12777385]; NPM1 (BioGRID) [PMID 26496610]; NR2C2 (BioGRID) [PMID 30463901]; NSD1 (BioGRID) [PMID 24412544]; NUCKS1 (BioGRID) [PMID 35271311]; NUMA1 (BioGRID) [PMID 35271311]; NUPR1 (BioGRID) [PMID 32780723]; PARP1 (BioGRID) [PMID 35271311]; PCBP1 (BioGRID) [PMID 27684187]; PDE6H (IntAct/BioGRID) [PMID 30021884]; PFN1 (BioGRID) [PMID 33596420]; PHGDH (BioGRID) [PMID 36147463]; PINK1 (BioGRID) [PMID 31300519]; PLEKHA4 (BioGRID) [PMID 31091453]; PMS1 (IntAct/BioGRID) [PMID 28514442]; POP1 (BioGRID) [PMID 33961781]; POU5F1 (BioGRID) [PMID 26687479].
H1-3 interacts with PPA2 (IntAct/BioGRID) [PMID 26186194, 28514442, 33961781]; PPAN (BioGRID) [PMID 33961781]; PRC1 (BioGRID) [PMID 31586073]; PRDM10 (BioGRID) [PMID 33961781]; PRDM15 (BioGRID) [PMID 33961781]; PRKCA (BioGRID) [PMID 15927069]; PRKN (BioGRID) [PMID 32929329]; PRMT1 (BioGRID) [PMID 34728620]; PSG3 (BioGRID) [PMID 33961781]; PSMD1 (BioGRID) [PMID 35831314]; PSMD14 (BioGRID) [PMID 30745168]; PTBP3 (IntAct) [PMID 22575643]; PTPN12 (IntAct/BioGRID) [PMID 31980649]; PUM3 (BioGRID) [PMID 33961781]; PURA (BioGRID) [PMID 33961781]; RAB5A (IntAct/BioGRID) [PMID 31980649]; RAD18 (BioGRID) [PMID 31076518]; RAD21 (BioGRID) [PMID 22145905]; RARA (BioGRID) [PMID 26496610]; RBM19 (BioGRID) [PMID 33961781]; RBM28 (BioGRID) [PMID 33961781]; RBM34 (BioGRID) [PMID 33961781]; RBX1 (BioGRID) [PMID 30349055]; REXO4 (BioGRID) [PMID 24981860, 33961781]; RIGI (BioGRID) [PMID 32513696].
H1-3 interacts with RIN3 (BioGRID) [PMID 32552912]; RIOK1 (BioGRID) [PMID 21081503]; RNF113A (BioGRID) [PMID 35819319]; RNF181 (BioGRID) [PMID 29511261]; RNF2 (BioGRID) [PMID 24457600]; RPF1 (BioGRID) [PMID 33961781]; RPL26L1 (BioGRID) [PMID 33961781]; RPL28 (IntAct/BioGRID) [PMID 28514442]; RPL31 (BioGRID) [PMID 33961781]; RPL36AL (BioGRID) [PMID 33961781]; RPL6 (BioGRID) [PMID 30598506]; RPS10 (BioGRID) [PMID 33961781]; RPS13 (BioGRID) [PMID 33961781]; RPS15 (BioGRID) [PMID 33961781]; RPS16 (BioGRID) [PMID 33961781]; RPS17 (BioGRID) [PMID 33961781]; RPS19 (BioGRID) [PMID 33961781]; RPS2 (BioGRID) [PMID 33961781]; RPS26P11 (BioGRID) [PMID 33961781]; RPS27A (BioGRID) [PMID 33961781]; RPS3 (BioGRID) [PMID 33961781]; RPS5 (BioGRID) [PMID 33961781]; RPS6KA3 (IntAct/BioGRID) [PMID 31980649]; RRP8 (BioGRID) [PMID 33961781]; RRS1 (BioGRID) [PMID 33961781].
H1-3 interacts with RSL1D1 (BioGRID) [PMID 33961781]; SF3B1 (BioGRID) [PMID 33961781]; SF3B2 (BioGRID) [PMID 33961781]; SF3B4 (BioGRID) [PMID 33961781]; SFN (BioGRID) [PMID 17361185]; SIRT7 (BioGRID) [PMID 22586326]; SLFN11 (BioGRID) [PMID 33536335]; SRSF5 (BioGRID) [PMID 33961781]; STAU1 (BioGRID) [PMID 33961781]; SURF6 (BioGRID) [PMID 33961781]; SUZ12 (BioGRID) [PMID 27634302]; TARDBP (BioGRID) [PMID 20020773]; TEAD1 (BioGRID) [PMID 33961781]; TEAD4 (BioGRID) [PMID 33961781]; TENT4B (BioGRID) [PMID 33961781]; TFAM (BioGRID) [PMID 24981860]; TOE1 (BioGRID) [PMID 33961781]; TOMM70 (IntAct) [PMID 36217030]; TP53 (BioGRID) [PMID 32807901]; TP63 (IntAct/BioGRID) [PMID 20085233]; TRIM21 (BioGRID) [PMID 32051585]; TRIM28 (BioGRID) [PMID 36129980]; TRNT1 (BioGRID) [PMID 33961781]; U2SURP (BioGRID) [PMID 33961781]; UBASH3B (BioGRID) [PMID 24189400].
H1-3 interacts with UBE2M (BioGRID) [PMID 28581483]; USP14 (BioGRID) [PMID 30425250]; USP38 (IntAct/BioGRID) [PMID 26186194, 28514442, 33961781]; USP51 (BioGRID) [PMID 33961781]; UTP23 (BioGRID) [PMID 33961781]; VCAM1 (BioGRID) [PMID 19738201]; WDR12 (BioGRID) [PMID 33961781]; YBX1 (BioGRID) [PMID 33961781]; YBX2 (BioGRID) [PMID 33961781]; YWHAQ (BioGRID) [PMID 20618440]; YWHAZ (IntAct) [PMID 20618440]; ZC3H18 (BioGRID) [PMID 29298432]; ZC3HAV1 (IntAct/BioGRID) [PMID 28514442, 29395067, 33961781]; ZCCHC3 (BioGRID) [PMID 33961781]; ZCRB1 (BioGRID) [PMID 33961781]; ZFP62 (BioGRID) [PMID 33961781]; ZNF22 (BioGRID) [PMID 33961781]; ZNF317 (BioGRID) [PMID 33961781]; ZNF662 (IntAct/BioGRID) [PMID 26186194, 28514442, 33961781]; ZNF668 (BioGRID) [PMID 33961781]; ZRANB1 (BioGRID) [PMID 35944360]; ZSCAN25 (BioGRID) [PMID 33961781].
H1-3 is in a complex with ACTA2 (CORUM) [PMID 12777385]; ACTG2 (CORUM) [PMID 12777385]; BRIX1 (CORUM) [PMID 12777385]; DDX21 (CORUM) [PMID 12777385]; DHX9 (CORUM) [PMID 12777385]; EBNA1BP2 (CORUM) [PMID 12777385]; EEF1A1 (CORUM) [PMID 12777385]; EEF2 (CORUM) [PMID 12777385]; FBL (CORUM) [PMID 12777385]; GNL3 (CORUM) [PMID 12777385]; H1-10 (CORUM) [PMID 12777385]; H2BC14 (CORUM) [PMID 12777385]; HDAC3 (CORUM) [PMID 26663086]; HNRNPA1 (CORUM) [PMID 12777385]; HNRNPM (CORUM) [PMID 12777385]; HNRNPU (CORUM) [PMID 12777385]; IGF2BP1 (CORUM) [PMID 12777385]; ILF2 (CORUM) [PMID 12777385]; ILF3 (CORUM) [PMID 12777385]; LUC7L2 (CORUM) [PMID 12777385]; LYAR (CORUM) [PMID 12777385]; MYBBP1A (CORUM) [PMID 12777385]; NAP1L1 (CORUM) [PMID 12777385]; NCL (CORUM) [PMID 12777385]; NCOR1 (CORUM) [PMID 26663086].
H1-3 is in a complex with NCOR2 (CORUM) [PMID 26663086]; NOLC1 (CORUM) [PMID 12777385]; NOP56 (CORUM) [PMID 12777385]; NOP58 (CORUM) [PMID 12777385]; NPM1 (CORUM) [PMID 12777385]; PWP1 (CORUM) [PMID 12777385]; RBM28 (CORUM) [PMID 12777385]; RPL10 (CORUM) [PMID 12777385]; RPL10A (CORUM) [PMID 12777385]; RPL11 (CORUM) [PMID 12777385]; RPL12 (CORUM) [PMID 12777385]; RPL13 (CORUM) [PMID 12777385]; RPL13A (CORUM) [PMID 12777385]; RPL14 (CORUM) [PMID 12777385]; RPL15 (CORUM) [PMID 12777385]; RPL17 (CORUM) [PMID 12777385]; RPL18 (CORUM) [PMID 12777385]; RPL18A (CORUM) [PMID 12777385]; RPL19 (CORUM) [PMID 12777385]; RPL21 (CORUM) [PMID 12777385]; RPL22 (CORUM) [PMID 12777385]; RPL23 (CORUM) [PMID 12777385]; RPL23A (CORUM) [PMID 12777385]; RPL24 (CORUM) [PMID 12777385]; RPL26 (CORUM) [PMID 12777385].
H1-3 is in a complex with RPL27 (CORUM) [PMID 12777385]; RPL27A (CORUM) [PMID 12777385]; RPL28 (CORUM) [PMID 12777385]; RPL29 (CORUM) [PMID 12777385]; RPL3 (CORUM) [PMID 12777385]; RPL30 (CORUM) [PMID 12777385]; RPL31 (CORUM) [PMID 12777385]; RPL32 (CORUM) [PMID 12777385]; RPL35 (CORUM) [PMID 12777385]; RPL35A (CORUM) [PMID 12777385]; RPL36 (CORUM) [PMID 12777385]; RPL36A (CORUM) [PMID 12777385]; RPL37A (CORUM) [PMID 12777385]; RPL39 (CORUM) [PMID 12777385]; RPL4 (CORUM) [PMID 12777385]; RPL5 (CORUM) [PMID 12777385]; RPL6 (CORUM) [PMID 12777385]; RPL7 (CORUM) [PMID 12777385]; RPL7A (CORUM) [PMID 12777385]; RPL8 (CORUM) [PMID 12777385]; RPL9 (CORUM) [PMID 12777385]; RPL9P7 (CORUM) [PMID 12777385]; RPL9P8 (CORUM) [PMID 12777385]; RPLP0 (CORUM) [PMID 12777385]; RPLP1 (CORUM) [PMID 12777385].
H1-3 is in a complex with RPLP2 (CORUM) [PMID 12777385]; RPS11 (CORUM) [PMID 12777385]; RPS12 (CORUM) [PMID 12777385]; RPS13 (CORUM) [PMID 12777385]; RPS14 (CORUM) [PMID 12777385]; RPS15 (CORUM) [PMID 12777385]; RPS15A (CORUM) [PMID 12777385]; RPS16 (CORUM) [PMID 12777385]; RPS17 (CORUM) [PMID 12777385]; RPS18 (CORUM) [PMID 12777385]; RPS2 (CORUM) [PMID 12777385]; RPS23 (CORUM) [PMID 12777385]; RPS24 (CORUM) [PMID 12777385]; RPS29 (CORUM) [PMID 12777385]; RPS3A (CORUM) [PMID 12777385]; RPS6 (CORUM) [PMID 12777385]; RPS7 (CORUM) [PMID 12777385]; RPS8 (CORUM) [PMID 12777385]; RPS9 (CORUM) [PMID 12777385]; RSL1D1 (CORUM) [PMID 12777385]; SCYL2 (CORUM) [PMID 12777385]; SLC25A5 (CORUM) [PMID 12777385]; SNU13 (CORUM) [PMID 12777385]; SRP14 (CORUM) [PMID 12777385]; SRPK1 (CORUM) [PMID 12777385].
H1-3 is in a complex with TCOF1 (CORUM) [PMID 12777385]; TOP1 (CORUM) [PMID 12777385]; TUBA1A (CORUM) [PMID 12777385]; TUBB1 (CORUM) [PMID 12777385]; TUFM (CORUM) [PMID 12777385]; U2AF1 (CORUM) [PMID 12777385]; U2AF2 (CORUM) [PMID 12777385]; YBX1 (CORUM) [PMID 12777385].